# TG(14:1(9Z)/20:0/20:2n6)

Organism: Homo sapiens
Source: Harmonizome dataset HMDB Metabolites of Enzymes
Set type: metabolite
Association: protein-metabolite associations by manual literature curation
Measurement: association by literature curation

Genes (34):
LIPE CPT1A APOC3 CEL APOA4 SLC27A1 CPT1B MOGAT1 APOA1 CD36 CETP PNLIPRP2 PLB1 APOA5 LIPA APOB MOGAT3 LIPC LPL CES1 P4HB MTTP MOGAT2 MGLL DGAT1
PNLIPRP1 LIPG LIPF PNPLA3 APOE DGAT2 PNLIP CPT2 PNPLA4

Link: http://www.hmdb.ca/metabolites/HMDB47826
